# cell surface receptor signaling pathway via STAT

Organism: Bos taurus
Source: Gene Ontology annotations
Aspect: biological process
Evidence codes: IBA biological aspect of ancestor; IEA electronic annotation; ISS sequence or structural similarity

An intracellular signal transduction process in which STAT proteins (Signal Transducers and Activators of Transcription) convey a signal to trigger a change in the activity or state of a cell. The STAT cascade begins with receptor activation followed by activation of STAT proteins by kinases. It proceeds through STA dimerization and subsequent nuclear translocation of STAT proteins, and ends with regulation of target gene expression by STAT proteins.

Genes annotated directly (2):
- EPO (erythropoietin): involved in, IBA; IEA
- STAT3 (signal transducer and activator of transcription 3): involved in, IEA; ISS

Genes annotated directly: involved in, IEA (14):
CNTF CRLF1 CSF2 IFNG IGF1 IL2 IL23A IL6 IL6R IL6ST LEP LEPR NRTN THPO

Further genes annotated to more specific terms (27):
- IL5 (interleukin 5)
- JAK1 (Janus kinase 1)
- IL31RA (interleukin 31 receptor A)
- TYK2 (tyrosine kinase 2)
- CD40 (CD40 molecule)
- IFNAR1 (interferon alpha and beta receptor subunit 1)
- IL5RA (interleukin 5 receptor subunit alpha)
- LOC112441453 (interferon lambda-3)
- FGFR3 (fibroblast growth factor receptor 3)
- IL13RA1 (interleukin 13 receptor subunit alpha 1)
- SOCS5 (suppressor of cytokine signaling 5)
- JAK3 (Janus kinase 3)
- IL2RG (interleukin 2 receptor subunit gamma)
- STAT6 (signal transducer and activator of transcription 6)
- IL4 (interleukin 4)
- TNFRSF1A (TNF receptor superfamily member 1A)
- STAT2 (signal transducer and activator of transcription 2)
- LOC101902055 (interferon lambda-4)
- STAT1 (signal transducer and activator of transcription 1)
- CTR9 (CTR9 homolog, Paf1/RNA polymerase II complex component)
- IFNL3 (interferon lambda 3)
- STAT5B (signal transducer and activator of transcription 5B)
- CLCF1 (cardiotrophin like cytokine factor 1)
- IL12B (interleukin 12B)
- JAK2 (Janus kinase 2)
- STAT5A (signal transducer and activator of transcription 5A)
- IL13 (interleukin 13)

Identifier: GO:0097696
Synonyms: kinase activated-STAT cascade; kinase-STAT cascade; receptor signaling pathway via STAT; STAT signalling pathway
Parent terms: is a cell surface receptor signaling pathway
Child terms with annotated genes: cell surface receptor signaling pathway via JAK-STAT (34)
